# peptidyl-dipeptidase inhibitor activity

Organism: Mus musculus
Source: Gene Ontology annotations
Aspect: molecular function
Evidence codes: IEA electronic annotation; ISO sequence orthology; ISS sequence or structural similarity

Binds to and stops, prevents or reduces the activity of a peptidyl-dipeptidase. Peptidyl-dipeptidase activity catalyzes the release of C-terminal dipeptides from a polypeptide chain.

Genes annotated directly (1):
- Gpc3 (glypican 3): enables, ISS; IEA; ISO

Identifier: GO:0060422
Parent terms: is a peptidase inhibitor activity
